Organism: Homo sapiens
Source: Gene Ontology annotations
Aspect: molecular function
Evidence codes: IBA biological aspect of ancestor; IDA direct assay

Genes annotated directly (4):
- RNF31 (ring finger protein 31): enables, IBA
- IKBKG (inhibitor of nuclear factor kappa B kinase regulatory subunit gamma): enables, IDA PMID:23453807; IDA PMID:27777308
- MAP3K7 (mitogen-activated protein kinase kinase kinase 7): enables, IDA (part of canonical NF-kappaB signal transduction; directly positively regulates protein kinase activity) PMID:35952808
- BARGIN: enables, IDA PMID:23223568

GO term: linear polyubiquitin binding
Binding to a linear polymer of ubiquitin. Linear ubiquitin polymers are formed by linking the amino-terminal methionine (M1) of one ubiquitin molecule to the carboxy-terminal glycine (G76) of the next.
Identifier: GO:1990450
Synonyms: M1-linked ubiquitin chain binding
Parent terms: is a ubiquitin binding
